Relations of Homo sapiens KNDC1 in curated interaction databases, through Pathway Commons

KNDC1 interacts with AHCYL2 (BioGRID) [PMID 33961781]; ANAPC4 (BioGRID) [PMID 33961781]; ASAP2 (BioGRID) [PMID 33961781]; ATP5PO (IntAct/BioGRID) [PMID 30021884]; CUL3 (IntAct/BioGRID) [PMID 21145461]; CUL4A (BioGRID) [PMID 32235678]; DCAF7 (BioGRID) [PMID 33961781]; DYRK1A (BioGRID) [PMID 33961781]; DYRK1B (BioGRID) [PMID 33961781]; EPDR1 (BioGRID) [PMID 33961781]; HNRNPL (BioGRID) [PMID 28611215]; LMNA (IntAct/BioGRID) [PMID 30021884]; MYC (IntAct/BioGRID) [PMID 21150319]; NDUFS1 (BioGRID) [PMID 33961781]; PGRMC1 (BioGRID) [PMID 31067491]; PPP2R5A (BioGRID) [PMID 33961781]; PPP2R5B (BioGRID) [PMID 33961781]; PPP2R5E (BioGRID) [PMID 33961781]; SIL1 (BioGRID) [PMID 33961781]; TEPSIN (BioGRID) [PMID 33961781]; USP47 (BioGRID) [PMID 33961781]; XPO1 (BioGRID) [PMID 26673895].